Organism: Homo sapiens
Source: miEAA, KEGG mature (part 2 of 2)

microRNAs, continued:
hsa-miR-4731-5p, hsa-miR-4732-3p, hsa-miR-4732-5p, hsa-miR-4733-5p, hsa-miR-4734, hsa-miR-4735-3p, hsa-miR-4736, hsa-miR-4738-3p, hsa-miR-4739, hsa-miR-4740-3p, hsa-miR-4741, hsa-miR-4742-3p, hsa-miR-4742-5p, hsa-miR-4743-3p, hsa-miR-4744, hsa-miR-4745-5p, hsa-miR-4746-3p, hsa-miR-4747-3p, hsa-miR-4747-5p, hsa-miR-4748, hsa-miR-4749-3p, hsa-miR-4749-5p, hsa-miR-4752, hsa-miR-4753-3p, hsa-miR-4755-3p,
hsa-miR-4755-5p, hsa-miR-4756-5p, hsa-miR-4758-5p, hsa-miR-4760-5p, hsa-miR-4761-3p, hsa-miR-4762-3p, hsa-miR-4762-5p, hsa-miR-4763-3p, hsa-miR-4763-5p, hsa-miR-4764-5p, hsa-miR-4765, hsa-miR-4766-5p, hsa-miR-4767, hsa-miR-4768-3p, hsa-miR-4768-5p, hsa-miR-4769-3p, hsa-miR-4769-5p, hsa-miR-4771, hsa-miR-4772-3p, hsa-miR-4773, hsa-miR-4774-3p, hsa-miR-4775, hsa-miR-4776-3p, hsa-miR-4776-5p, hsa-miR-4777-3p,
hsa-miR-4777-5p, hsa-miR-4778-3p, hsa-miR-4778-5p, hsa-miR-4779, hsa-miR-4780, hsa-miR-4781-3p, hsa-miR-4781-5p, hsa-miR-4782-3p, hsa-miR-4783-3p, hsa-miR-4784, hsa-miR-4786-5p, hsa-miR-4789-3p, hsa-miR-4789-5p, hsa-miR-4790-3p, hsa-miR-4791, hsa-miR-4793-3p, hsa-miR-4793-5p, hsa-miR-4794, hsa-miR-4795-3p, hsa-miR-4795-5p, hsa-miR-4796-3p, hsa-miR-4797-5p, hsa-miR-4799-5p, hsa-miR-4800-5p, hsa-miR-4801,
hsa-miR-4802-3p, hsa-miR-4802-5p, hsa-miR-4803, hsa-miR-4804-3p, hsa-miR-4804-5p, hsa-miR-483-3p, hsa-miR-483-5p, hsa-miR-484, hsa-miR-485-3p, hsa-miR-485-5p, hsa-miR-486-3p, hsa-miR-486-5p, hsa-miR-487a-5p, hsa-miR-487b-3p, hsa-miR-487b-5p, hsa-miR-488-3p, hsa-miR-488-5p, hsa-miR-489-3p, hsa-miR-490-3p, hsa-miR-490-5p, hsa-miR-491-3p, hsa-miR-491-5p, hsa-miR-492, hsa-miR-493-5p, hsa-miR-494-3p,
hsa-miR-495-3p, hsa-miR-495-5p, hsa-miR-496, hsa-miR-497-5p, hsa-miR-498-5p, hsa-miR-4999-5p, hsa-miR-499a-3p, hsa-miR-499a-5p, hsa-miR-499b-3p, hsa-miR-499b-5p, hsa-miR-5000-3p, hsa-miR-5000-5p, hsa-miR-5001-3p, hsa-miR-5002-3p, hsa-miR-5002-5p, hsa-miR-5003-3p, hsa-miR-5003-5p, hsa-miR-5004-3p, hsa-miR-5006-3p, hsa-miR-5006-5p, hsa-miR-5007-3p, hsa-miR-5007-5p, hsa-miR-5008-3p, hsa-miR-5008-5p, hsa-miR-500a-3p,
hsa-miR-500a-5p, hsa-miR-500b-3p, hsa-miR-500b-5p, hsa-miR-501-5p, hsa-miR-5010-3p, hsa-miR-5010-5p, hsa-miR-5011-5p, hsa-miR-502-5p, hsa-miR-503-3p, hsa-miR-503-5p, hsa-miR-504-3p, hsa-miR-504-5p, hsa-miR-5047, hsa-miR-505-3p, hsa-miR-505-5p, hsa-miR-506-3p, hsa-miR-506-5p, hsa-miR-507, hsa-miR-508-3p, hsa-miR-508-5p, hsa-miR-5087, hsa-miR-5088-3p, hsa-miR-5089-3p, hsa-miR-5089-5p, hsa-miR-509-3-5p,
hsa-miR-509-5p, hsa-miR-5090, hsa-miR-5093, hsa-miR-510-5p, hsa-miR-5100, hsa-miR-511-3p, hsa-miR-511-5p, hsa-miR-512-3p, hsa-miR-512-5p, hsa-miR-513a-3p, hsa-miR-513a-5p, hsa-miR-513b-3p, hsa-miR-513c-3p, hsa-miR-513c-5p, hsa-miR-514a-3p, hsa-miR-514b-3p, hsa-miR-514b-5p, hsa-miR-515-3p, hsa-miR-515-5p, hsa-miR-516a-5p, hsa-miR-516b-5p, hsa-miR-517-5p, hsa-miR-5186, hsa-miR-5187-3p, hsa-miR-5187-5p,
hsa-miR-5189-3p, hsa-miR-5189-5p, hsa-miR-518a-5p, hsa-miR-518c-3p, hsa-miR-518c-5p, hsa-miR-518d-5p, hsa-miR-518e-5p, hsa-miR-518f-5p, hsa-miR-5190, hsa-miR-5191, hsa-miR-5192, hsa-miR-5193, hsa-miR-5194, hsa-miR-5195-3p, hsa-miR-5196-3p, hsa-miR-5196-5p, hsa-miR-5197-3p, hsa-miR-5197-5p, hsa-miR-519a-3p, hsa-miR-519a-5p, hsa-miR-519b-3p, hsa-miR-519b-5p, hsa-miR-519c-3p, hsa-miR-519c-5p, hsa-miR-519d-3p,
hsa-miR-519d-5p, hsa-miR-519e-3p, hsa-miR-519e-5p, hsa-miR-520a-3p, hsa-miR-520a-5p, hsa-miR-520b-3p, hsa-miR-520c-3p, hsa-miR-520c-5p, hsa-miR-520d-3p, hsa-miR-520d-5p, hsa-miR-520e-3p, hsa-miR-520f-3p, hsa-miR-520f-5p, hsa-miR-520g-3p, hsa-miR-520g-5p, hsa-miR-520h, hsa-miR-521, hsa-miR-522-3p, hsa-miR-522-5p, hsa-miR-523-5p, hsa-miR-524-5p, hsa-miR-525-5p, hsa-miR-526a-5p, hsa-miR-526b-3p, hsa-miR-526b-5p,
hsa-miR-527, hsa-miR-532-3p, hsa-miR-539-3p, hsa-miR-539-5p, hsa-miR-541-3p, hsa-miR-541-5p, hsa-miR-542-3p, hsa-miR-542-5p, hsa-miR-543, hsa-miR-544a, hsa-miR-544b, hsa-miR-545-5p, hsa-miR-548a-3p, hsa-miR-548a-5p, hsa-miR-548aa, hsa-miR-548ab, hsa-miR-548ac, hsa-miR-548ad-5p, hsa-miR-548ae-3p, hsa-miR-548ae-5p, hsa-miR-548ag, hsa-miR-548ah-3p, hsa-miR-548ah-5p, hsa-miR-548ai, hsa-miR-548aj-3p,
hsa-miR-548aj-5p, hsa-miR-548ak, hsa-miR-548al, hsa-miR-548am-3p, hsa-miR-548am-5p, hsa-miR-548an, hsa-miR-548ao-5p, hsa-miR-548ap-3p, hsa-miR-548ap-5p, hsa-miR-548aq-3p, hsa-miR-548aq-5p, hsa-miR-548ar-3p, hsa-miR-548ar-5p, hsa-miR-548as-3p, hsa-miR-548as-5p, hsa-miR-548at-5p, hsa-miR-548au-3p, hsa-miR-548au-5p, hsa-miR-548av-3p, hsa-miR-548aw, hsa-miR-548ax, hsa-miR-548ay-5p, hsa-miR-548az-3p, hsa-miR-548az-5p, hsa-miR-548b-3p,
hsa-miR-548b-5p, hsa-miR-548ba, hsa-miR-548bb-3p, hsa-miR-548bb-5p, hsa-miR-548c-3p, hsa-miR-548c-5p, hsa-miR-548d-3p, hsa-miR-548d-5p, hsa-miR-548e-3p, hsa-miR-548e-5p, hsa-miR-548f-3p, hsa-miR-548f-5p, hsa-miR-548g-3p, hsa-miR-548g-5p, hsa-miR-548h-3p, hsa-miR-548h-5p, hsa-miR-548i, hsa-miR-548j-3p, hsa-miR-548j-5p, hsa-miR-548l, hsa-miR-548m, hsa-miR-548n, hsa-miR-548o-3p, hsa-miR-548o-5p, hsa-miR-548q,
hsa-miR-548s, hsa-miR-548t-3p, hsa-miR-548t-5p, hsa-miR-548u, hsa-miR-548v, hsa-miR-548w, hsa-miR-548x-3p, hsa-miR-548x-5p, hsa-miR-548y, hsa-miR-548z, hsa-miR-550a-3p, hsa-miR-550b-3p, hsa-miR-551b-5p, hsa-miR-552-3p, hsa-miR-552-5p, hsa-miR-555, hsa-miR-556-3p, hsa-miR-556-5p, hsa-miR-557, hsa-miR-5571-5p, hsa-miR-5572, hsa-miR-5579-3p, hsa-miR-558, hsa-miR-5580-3p, hsa-miR-5580-5p,
hsa-miR-5581-3p, hsa-miR-5581-5p, hsa-miR-5582-3p, hsa-miR-5582-5p, hsa-miR-5583-3p, hsa-miR-5583-5p, hsa-miR-5584-5p, hsa-miR-5585-3p, hsa-miR-5585-5p, hsa-miR-5586-3p, hsa-miR-5586-5p, hsa-miR-5587-3p, hsa-miR-5587-5p, hsa-miR-5588-3p, hsa-miR-5589-3p, hsa-miR-5589-5p, hsa-miR-559, hsa-miR-5590-3p, hsa-miR-5590-5p, hsa-miR-5591-5p, hsa-miR-561-3p, hsa-miR-562, hsa-miR-564, hsa-miR-567, hsa-miR-568,
hsa-miR-5680, hsa-miR-5681a, hsa-miR-5681b, hsa-miR-5682, hsa-miR-5683, hsa-miR-5684, hsa-miR-5685, hsa-miR-5688, hsa-miR-5689, hsa-miR-569, hsa-miR-5690, hsa-miR-5692a, hsa-miR-5692b, hsa-miR-5692c, hsa-miR-5693, hsa-miR-5694, hsa-miR-5695, hsa-miR-5696, hsa-miR-5697, hsa-miR-5698, hsa-miR-5699-3p, hsa-miR-5699-5p, hsa-miR-570-3p, hsa-miR-570-5p, hsa-miR-5700,
hsa-miR-5701, hsa-miR-5702, hsa-miR-5703, hsa-miR-571, hsa-miR-572, hsa-miR-573, hsa-miR-574-3p, hsa-miR-574-5p, hsa-miR-575, hsa-miR-576-5p, hsa-miR-577, hsa-miR-578, hsa-miR-5787, hsa-miR-579-3p, hsa-miR-580-5p, hsa-miR-581, hsa-miR-582-5p, hsa-miR-583, hsa-miR-585-5p, hsa-miR-586, hsa-miR-587, hsa-miR-588, hsa-miR-589-3p, hsa-miR-590-3p, hsa-miR-590-5p,
hsa-miR-591, hsa-miR-592, hsa-miR-593-3p, hsa-miR-593-5p, hsa-miR-595, hsa-miR-596, hsa-miR-597-5p, hsa-miR-599, hsa-miR-602, hsa-miR-603, hsa-miR-605-3p, hsa-miR-605-5p, hsa-miR-606, hsa-miR-607, hsa-miR-6071, hsa-miR-6073, hsa-miR-6074, hsa-miR-6077, hsa-miR-6078, hsa-miR-6079, hsa-miR-608, hsa-miR-6081, hsa-miR-6083, hsa-miR-6084, hsa-miR-6085,
hsa-miR-6086, hsa-miR-6089, hsa-miR-609, hsa-miR-6090, hsa-miR-610, hsa-miR-612, hsa-miR-6124, hsa-miR-6126, hsa-miR-6127, hsa-miR-6129, hsa-miR-613, hsa-miR-6130, hsa-miR-6131, hsa-miR-6132, hsa-miR-6133, hsa-miR-6134, hsa-miR-615-3p, hsa-miR-615-5p, hsa-miR-616-3p, hsa-miR-616-5p, hsa-miR-617, hsa-miR-618, hsa-miR-619-3p, hsa-miR-620, hsa-miR-621,
hsa-miR-622, hsa-miR-623, hsa-miR-624-3p, hsa-miR-625-5p, hsa-miR-627-3p, hsa-miR-627-5p, hsa-miR-628-3p, hsa-miR-629-3p, hsa-miR-629-5p, hsa-miR-630, hsa-miR-633, hsa-miR-635, hsa-miR-636, hsa-miR-637, hsa-miR-638, hsa-miR-639, hsa-miR-641, hsa-miR-642a-3p, hsa-miR-642a-5p, hsa-miR-642b-3p, hsa-miR-642b-5p, hsa-miR-644a, hsa-miR-645, hsa-miR-646, hsa-miR-648,
hsa-miR-649, hsa-miR-6499-3p, hsa-miR-650, hsa-miR-6500-3p, hsa-miR-6500-5p, hsa-miR-6501-3p, hsa-miR-6501-5p, hsa-miR-6502-3p, hsa-miR-6503-5p, hsa-miR-6504-3p, hsa-miR-6504-5p, hsa-miR-6505-3p, hsa-miR-6505-5p, hsa-miR-6507-3p, hsa-miR-6508-3p, hsa-miR-6508-5p, hsa-miR-6509-5p, hsa-miR-651-3p, hsa-miR-6510-3p, hsa-miR-6510-5p, hsa-miR-6511a-3p, hsa-miR-6511a-5p, hsa-miR-6511b-3p, hsa-miR-6511b-5p, hsa-miR-6512-3p,
hsa-miR-6513-5p, hsa-miR-6514-3p, hsa-miR-6514-5p, hsa-miR-6515-3p, hsa-miR-6515-5p, hsa-miR-6516-3p, hsa-miR-6516-5p, hsa-miR-652-3p, hsa-miR-653-5p, hsa-miR-654-3p, hsa-miR-654-5p, hsa-miR-655-3p, hsa-miR-655-5p, hsa-miR-656-3p, hsa-miR-656-5p, hsa-miR-657, hsa-miR-658, hsa-miR-659-3p, hsa-miR-659-5p, hsa-miR-660-3p, hsa-miR-661, hsa-miR-663a, hsa-miR-663b, hsa-miR-664a-3p, hsa-miR-664a-5p,
hsa-miR-664b-3p, hsa-miR-665, hsa-miR-670-3p, hsa-miR-670-5p, hsa-miR-671-5p, hsa-miR-6715a-3p, hsa-miR-6715b-3p, hsa-miR-6715b-5p, hsa-miR-6716-5p, hsa-miR-6719-3p, hsa-miR-6720-3p, hsa-miR-6720-5p, hsa-miR-6721-5p, hsa-miR-6722-3p, hsa-miR-6726-5p, hsa-miR-6727-3p, hsa-miR-6727-5p, hsa-miR-6728-3p, hsa-miR-6728-5p, hsa-miR-6729-5p, hsa-miR-6730-3p, hsa-miR-6730-5p, hsa-miR-6731-5p, hsa-miR-6732-5p, hsa-miR-6733-3p,
hsa-miR-6733-5p, hsa-miR-6734-3p, hsa-miR-6734-5p, hsa-miR-6735-5p, hsa-miR-6736-3p, hsa-miR-6736-5p, hsa-miR-6737-3p, hsa-miR-6737-5p, hsa-miR-6738-3p, hsa-miR-6738-5p, hsa-miR-6739-3p, hsa-miR-6739-5p, hsa-miR-6740-3p, hsa-miR-6740-5p, hsa-miR-6742-3p, hsa-miR-6742-5p, hsa-miR-6743-3p, hsa-miR-6743-5p, hsa-miR-6744-5p, hsa-miR-6745, hsa-miR-6746-3p, hsa-miR-6746-5p, hsa-miR-6747-3p, hsa-miR-6747-5p, hsa-miR-6748-3p,
hsa-miR-6748-5p, hsa-miR-6749-3p, hsa-miR-6749-5p, hsa-miR-675-3p, hsa-miR-675-5p, hsa-miR-6750-5p, hsa-miR-6751-3p, hsa-miR-6751-5p, hsa-miR-6752-3p, hsa-miR-6752-5p, hsa-miR-6753-3p, hsa-miR-6753-5p, hsa-miR-6754-3p, hsa-miR-6754-5p, hsa-miR-6755-3p, hsa-miR-6755-5p, hsa-miR-6756-3p, hsa-miR-6756-5p, hsa-miR-6757-3p, hsa-miR-6757-5p, hsa-miR-6758-3p, hsa-miR-6758-5p, hsa-miR-6759-3p, hsa-miR-6759-5p, hsa-miR-676-3p,
hsa-miR-6760-3p, hsa-miR-6760-5p, hsa-miR-6761-5p, hsa-miR-6762-3p, hsa-miR-6762-5p, hsa-miR-6763-5p, hsa-miR-6764-3p, hsa-miR-6765-3p, hsa-miR-6765-5p, hsa-miR-6766-3p, hsa-miR-6766-5p, hsa-miR-6767-5p, hsa-miR-6768-5p, hsa-miR-6769a-3p, hsa-miR-6769a-5p, hsa-miR-6769b-3p, hsa-miR-6769b-5p, hsa-miR-6770-3p, hsa-miR-6770-5p, hsa-miR-6771-3p, hsa-miR-6771-5p, hsa-miR-6772-3p, hsa-miR-6773-3p, hsa-miR-6774-5p, hsa-miR-6775-3p,
hsa-miR-6775-5p, hsa-miR-6776-3p, hsa-miR-6777-3p, hsa-miR-6777-5p, hsa-miR-6778-3p, hsa-miR-6778-5p, hsa-miR-6779-5p, hsa-miR-6780a-3p, hsa-miR-6780a-5p, hsa-miR-6780b-3p, hsa-miR-6780b-5p, hsa-miR-6781-3p, hsa-miR-6782-3p, hsa-miR-6783-3p, hsa-miR-6783-5p, hsa-miR-6784-3p, hsa-miR-6785-5p, hsa-miR-6787-3p, hsa-miR-6787-5p, hsa-miR-6788-5p, hsa-miR-6790-3p, hsa-miR-6790-5p, hsa-miR-6791-3p, hsa-miR-6791-5p, hsa-miR-6792-3p,
hsa-miR-6792-5p, hsa-miR-6793-3p, hsa-miR-6793-5p, hsa-miR-6794-3p, hsa-miR-6794-5p, hsa-miR-6795-5p, hsa-miR-6796-3p, hsa-miR-6796-5p, hsa-miR-6797-5p, hsa-miR-6798-3p, hsa-miR-6798-5p, hsa-miR-6799-3p, hsa-miR-6799-5p, hsa-miR-6800-5p, hsa-miR-6801-5p, hsa-miR-6802-5p, hsa-miR-6803-3p, hsa-miR-6803-5p, hsa-miR-6804-3p, hsa-miR-6804-5p, hsa-miR-6805-5p, hsa-miR-6806-3p, hsa-miR-6806-5p, hsa-miR-6807-5p, hsa-miR-6808-3p,
hsa-miR-6808-5p, hsa-miR-6809-3p, hsa-miR-6809-5p, hsa-miR-6810-5p, hsa-miR-6811-3p, hsa-miR-6811-5p, hsa-miR-6812-5p, hsa-miR-6813-5p, hsa-miR-6815-3p, hsa-miR-6815-5p, hsa-miR-6816-3p, hsa-miR-6816-5p, hsa-miR-6817-3p, hsa-miR-6817-5p, hsa-miR-6818-5p, hsa-miR-6819-3p, hsa-miR-6819-5p, hsa-miR-6822-3p, hsa-miR-6822-5p, hsa-miR-6823-3p, hsa-miR-6824-3p, hsa-miR-6824-5p, hsa-miR-6825-5p, hsa-miR-6826-5p, hsa-miR-6827-3p,
hsa-miR-6827-5p, hsa-miR-6828-3p, hsa-miR-6828-5p, hsa-miR-6829-3p, hsa-miR-6830-3p, hsa-miR-6830-5p, hsa-miR-6831-5p, hsa-miR-6832-3p, hsa-miR-6832-5p, hsa-miR-6833-3p, hsa-miR-6834-5p, hsa-miR-6835-3p, hsa-miR-6835-5p, hsa-miR-6836-3p, hsa-miR-6836-5p, hsa-miR-6837-5p, hsa-miR-6838-3p, hsa-miR-6838-5p, hsa-miR-6839-3p, hsa-miR-6839-5p, hsa-miR-6840-3p, hsa-miR-6841-3p, hsa-miR-6841-5p, hsa-miR-6842-3p, hsa-miR-6842-5p,
hsa-miR-6843-3p, hsa-miR-6844, hsa-miR-6845-3p, hsa-miR-6845-5p, hsa-miR-6846-3p, hsa-miR-6846-5p, hsa-miR-6847-3p, hsa-miR-6847-5p, hsa-miR-6848-3p, hsa-miR-6848-5p, hsa-miR-6849-3p, hsa-miR-6849-5p, hsa-miR-6850-3p, hsa-miR-6851-5p, hsa-miR-6852-5p, hsa-miR-6853-5p, hsa-miR-6854-5p, hsa-miR-6855-5p, hsa-miR-6856-3p, hsa-miR-6856-5p, hsa-miR-6857-5p, hsa-miR-6858-3p, hsa-miR-6858-5p, hsa-miR-6859-3p, hsa-miR-6859-5p,
hsa-miR-6860, hsa-miR-6861-3p, hsa-miR-6861-5p, hsa-miR-6862-3p, hsa-miR-6864-3p, hsa-miR-6864-5p, hsa-miR-6865-3p, hsa-miR-6865-5p, hsa-miR-6866-3p, hsa-miR-6866-5p, hsa-miR-6867-3p, hsa-miR-6867-5p, hsa-miR-6868-3p, hsa-miR-6869-5p, hsa-miR-6870-3p, hsa-miR-6870-5p, hsa-miR-6871-3p, hsa-miR-6871-5p, hsa-miR-6873-3p, hsa-miR-6873-5p, hsa-miR-6874-5p, hsa-miR-6875-3p, hsa-miR-6875-5p, hsa-miR-6877-3p, hsa-miR-6878-5p,
hsa-miR-6879-3p, hsa-miR-6879-5p, hsa-miR-6880-3p, hsa-miR-6880-5p, hsa-miR-6881-3p, hsa-miR-6882-3p, hsa-miR-6882-5p, hsa-miR-6883-3p, hsa-miR-6883-5p, hsa-miR-6884-3p, hsa-miR-6884-5p, hsa-miR-6885-3p, hsa-miR-6885-5p, hsa-miR-6886-3p, hsa-miR-6887-3p, hsa-miR-6887-5p, hsa-miR-6888-5p, hsa-miR-6889-3p, hsa-miR-6889-5p, hsa-miR-6890-3p, hsa-miR-6890-5p, hsa-miR-6891-5p, hsa-miR-6892-3p, hsa-miR-6893-3p, hsa-miR-6893-5p,
hsa-miR-6894-3p, hsa-miR-6894-5p, hsa-miR-6895-3p, hsa-miR-6895-5p, hsa-miR-7-1-3p, hsa-miR-7-5p, hsa-miR-708-5p, hsa-miR-7106-5p, hsa-miR-7107-3p, hsa-miR-7109-3p, hsa-miR-7109-5p, hsa-miR-711, hsa-miR-7110-3p, hsa-miR-7110-5p, hsa-miR-7111-3p, hsa-miR-7111-5p, hsa-miR-7112-3p, hsa-miR-7112-5p, hsa-miR-7113-3p, hsa-miR-7113-5p, hsa-miR-7114-3p, hsa-miR-7114-5p, hsa-miR-7150, hsa-miR-7151-3p, hsa-miR-7151-5p,
hsa-miR-7152-3p, hsa-miR-7152-5p, hsa-miR-7154-3p, hsa-miR-7155-3p, hsa-miR-7155-5p, hsa-miR-7156-5p, hsa-miR-7157-3p, hsa-miR-7157-5p, hsa-miR-7159-3p, hsa-miR-7159-5p, hsa-miR-7160-3p, hsa-miR-7160-5p, hsa-miR-7161-3p, hsa-miR-7161-5p, hsa-miR-7162-3p, hsa-miR-718, hsa-miR-744-3p, hsa-miR-744-5p, hsa-miR-7515, hsa-miR-758-3p, hsa-miR-758-5p, hsa-miR-759, hsa-miR-760, hsa-miR-761, hsa-miR-764,
hsa-miR-765, hsa-miR-766-3p, hsa-miR-766-5p, hsa-miR-767-3p, hsa-miR-767-5p, hsa-miR-769-3p, hsa-miR-769-5p, hsa-miR-7702, hsa-miR-7703, hsa-miR-7704, hsa-miR-7705, hsa-miR-7843-3p, hsa-miR-7843-5p, hsa-miR-7844-5p, hsa-miR-7845-5p, hsa-miR-7846-3p, hsa-miR-7847-3p, hsa-miR-7849-3p, hsa-miR-7850-5p, hsa-miR-7852-3p, hsa-miR-7853-5p, hsa-miR-7854-3p, hsa-miR-7855-5p, hsa-miR-7856-5p, hsa-miR-7974,
hsa-miR-7976, hsa-miR-7977, hsa-miR-7978, hsa-miR-802, hsa-miR-8052, hsa-miR-8055, hsa-miR-8056, hsa-miR-8057, hsa-miR-8060, hsa-miR-8061, hsa-miR-8062, hsa-miR-8063, hsa-miR-8064, hsa-miR-8066, hsa-miR-8067, hsa-miR-8068, hsa-miR-8070, hsa-miR-8071, hsa-miR-8072, hsa-miR-8073, hsa-miR-8074, hsa-miR-8076, hsa-miR-8078, hsa-miR-8079, hsa-miR-8080,
hsa-miR-8081, hsa-miR-8082, hsa-miR-8083, hsa-miR-8085, hsa-miR-8086, hsa-miR-8087, hsa-miR-8089, hsa-miR-8485, hsa-miR-873-3p, hsa-miR-873-5p, hsa-miR-874-3p, hsa-miR-876-3p, hsa-miR-876-5p, hsa-miR-877-3p, hsa-miR-877-5p, hsa-miR-885-3p, hsa-miR-885-5p, hsa-miR-887-5p, hsa-miR-889-3p, hsa-miR-889-5p, hsa-miR-890, hsa-miR-891a-3p, hsa-miR-891b, hsa-miR-892b, hsa-miR-892c-3p,
hsa-miR-892c-5p, hsa-miR-9-3p, hsa-miR-9-5p, hsa-miR-920, hsa-miR-922, hsa-miR-924, hsa-miR-92a-1-5p, hsa-miR-92a-2-5p, hsa-miR-92a-3p, hsa-miR-92b-3p, hsa-miR-93-3p, hsa-miR-93-5p, hsa-miR-935, hsa-miR-936, hsa-miR-937-5p, hsa-miR-938, hsa-miR-939-3p, hsa-miR-939-5p, hsa-miR-940, hsa-miR-941, hsa-miR-942-3p, hsa-miR-942-5p, hsa-miR-944, hsa-miR-95-3p, hsa-miR-95-5p,
hsa-miR-9500, hsa-miR-96-5p, hsa-miR-98-3p, hsa-miR-98-5p, hsa-miR-99a-5p, hsa-miR-99b-5p

microRNA set: Transcriptional misregulation in cancer
